ZNF648 (zinc finger protein 648)
Homo sapiens, ChEA3 tissue library, upper GI

Content: genes co-expressed with the factor in samples of this tissue

Co-expressed genes (300):
RP11-26H16.1, ATP6V1G1P7, GNRH1, RPL21P135, TSGA13, CXADR, CCNF, SFTPD, ZDHHC23, RP11-211A18.2, GCNT2, NAGS, RP11-486M3.3, YIPF7, HMGB1P20, SLC25A31, RP11-744K17.8, RP11-109L13.1, DNAJB7, SLC18A2, AC104076.2, RPS26P47, RP11-83M16.3, IRGM, RPL21P108,
RP11-569A2.2, ATP6V0E2, AC133965.1, RPL7AP10, H3-5, OR7E101P, RP11-301M17.1, CYP2C9, OR8B5P, RPS26P3, CYP4V2, RP11-474G23.1, SLC9C2, DNPEP, RP11-309L24.4, CTC-512J14.5, MST1L, YDJC, RPSAP26, NAA16, CA8, TUT1, AC104451.2, RPL21P2, MTCO2P19,
HNRNPH2, PHC1, PRR22, ACOT8, SMG9, RPSAP15, MASTL, TEX35, RNF135, C1GALT1, TLK1, ETFB, RP11-771F20.1, RP11-390K5.1, UGT8, ZBTB21, RP5-988G15.1, SVIP, KRTCAP3, ARPIN, RP11-162A23.5, RP11-524O24.2, CNBD2, ICAM4, HS2ST1,
VASH1, RP11-346D6.4, LRRC9, NOXO1, TFEB, TIGD2, TUBD1, ALKBH8, C1D, AFG2A, NCR1, ERG28, PSMD5, ZNF321P, PIP5K1B, TRMT61B, ATP6V1C2, RP11-157F20.1, CCNG1, NUP62, ENTPD3, CDRT4, HSD17B4, FHDC1, AC008522.1,
ZDHHC5, NAXD, PREP, DYNLT2, FOXQ1, TLCD4, SIRAL1, RP11-235E17.2, PDE3B, ZCWPW1, HADH, CNIH4, RRN3, CDK4P1, ZNF454, ETV4, NAGPA, BTLA, ARHGAP42P4, RPL8P2, RHOU, MESD, PI4K2B, CDC14A, CCDC126,
ENOSF1, EIF3EP2, WASF2, RP11-448G4.2, MTND1P22, CLCN2, RP11-364L4.1, RP11-478C6.2, RP11-574M7.1, ZNF90, ING2, PRMT5, METTL26, SLAIN2, PIK3CB, TMEM143, AC016712.2, GPER1, CGB1, HSPB1P2, PAK2, SPDYE8, TPTE2P2, RP11-163E9.1, HDHD2,
FTH1P20, G6PC2, ZNF433, EDEM3, SLC68A2P, MRPL11, CBARP, SH3TC1, SLC39A9, ZC3H6, OR7E38P, SLC19A2, CCDC183, PPM1H, ELOVL7, FTH1P7, CBLC, RAB33A, ZNF138, IL12B, PNMA3, GLYAT, RP11-460G11.2, IL10, CLCN5,
MTNAP1, MTND1P10, AC009413.2, MAGI1, SLC27A5, PHF5A, PRPF3, TEDDM1, INO80D, PHYKPL, RP11-340I6.4, JADE3, SLC38A4, SLC16A10, SNTG2, ACAD8, AOC2, UBTD2, CCDC66, RASGRF1, COPS7A, THAP12P9, RP11-460N11.2, ST20-MTHFS, TOLLIP,
STAMBP, TADA3, NANOGNB, TMEM74B, RPSAP61, HOOK2, PFN1P6, PRKCA, CMTR1, CTD-2568A17.1, TLL1, ALDH6A1, UIMC1, COQ8A, ZFPM1, ZFAND1, SLC29A2, RPS6P16, TMEM41B, MRPL3, RP11-544M22.13, SYNJ1, ENDOD1, ZDHHC11B, CTBP2,
TPRG1L, MTRNR2L13, ZNF275, TIMCC, NKAPP1, ZC3H3, IFT27, SIGLEC16, NAA25, RPL18P13, RP11-472I20.5, RP5-994D16.12, ZNF526, ZNF514, GPR4, FAM193A, RP11-734E19.1, STRC, ID1, RPL17P33, ZNF716, LVRN, PCDH11X, GNL1, PEX2,
AC005086.3, SLC38A10, AC074141.3, SYAP1, SEPTIN1, SMARCC2, MTRNR2L5, TPMT, AGPAT5, AL023806.1, NLRP2, WDFY1, ZNF607, CDK5RAP2, YEATS2, CORO2A, ZNF33A, CTC-543D15.1, DTWD2, ALG1, RIPOR1, ARHGAP17, CCDC150, CASP6, ARMCX7P,
ZNF431, TM9SF1, MARVELD2, SSX1, SLC35D1, LIN7C, CCDC174, PGP, ANAPC7, RP11-849F2.7, MARCHF9, SLC39A5, COMP, NDUFA10, PRKAB1, PRXL2C, ADPRS, RAPGEF2, PITPNB, THOC1, MISO1, SMARCD1, CACNA1F, QKI, RPLP1P6
